Curated Gene Ontology annotations of one organism
Evidence codes: EXP inferred from experiment; ISS sequence or structural similarity

cell outer membrane (cellular component, GO:0009279)
- ompC2 (Outer membrane porin C 2): located in, EXP PMID:8359885
- ompC1 (Outer membrane porin C 1): located in, EXP PMID:8359885
- ompF (Outer membrane porin F): located in, EXP PMID:8359885

cytoplasm (cellular component, GO:0005737)
- ompR (DNA-binding dual transcriptional regulator OmpR): located in, ISS

extracellular region (cellular component, GO:0005576)
- icaR (Invasion chromosome antigen R): located in, EXP PMID:35582904
- icaT (Invasion chromosome antigen T): located in, EXP PMID:35582904

plasma membrane (cellular component, GO:0005886)
- envZ (Sensor histidine kinase EnvZ): located in, ISS

protein histidine kinase activity (molecular function, GO:0004673)
- envZ: enables, ISS

Organism: Shigella flexneri 5a str. M90T
